regulation of monoatomic anion transport
Macaca mulatta, Gene Ontology annotations

Any process that modulates the frequency, rate or extent of the directed movement of anions, atoms or small molecules with a net negative charge into, out of or within a cell, or between cells, by means of some agent such as a transporter or pore.

Identifier: GO:0044070
Parent terms: is a regulation of monoatomic ion transport
Regulates: regulates monoatomic anion transport
Child terms with annotated genes: negative regulation of monoatomic anion transport (1); regulation of monoatomic anion transmembrane transport (2); regulation of chloride transport (2)
Aspect: biological process
Evidence codes: IEA electronic annotation

Genes annotated directly (2):
- CA2 (carbonic anhydrase 2): involved in, IEA
- RAB11B (RAB11B, member RAS oncogene family): involved in, IEA

Further genes annotated to more specific terms (4):
GABRE, TCAF2, ATP8B1, TCAF1
